PAX8 (paired box 8)
Homo sapiens, ChEA3 tissue library, endocrine glands

Content: genes co-expressed with the factor in samples of this tissue

Co-expressed genes (300):
PLEKHH1, SCUBE3, ID4, SLC20A2, VEGFA, GOLGA8N, FOXE1, TG, PRDM16, HIRA, WSCD2, IFT140, PBX4, CELSR2, HSD17B3, PDE8B, TSHR, NEBL, BMP7, SBF1, FAAH, IYD, ENTREP1, SMAD6, COL23A1,
BCL2, SLCO2A1, LRP8, QRICH2, PRDM11, AKT2, KSR1, WDR72, SLC26A4, RP11-529A4.4, PAN2, PRR15L, TRMT9B, SLC1A1, FCGBP, SNED1, NPNT, KIT, GALNT18, NT5C2, LIPG, OCA2, DPY19L2, LTBP2, BMP8B,
USP54, GLUL, MAGI1, ADD3, SLC25A29, EPB41L4B, KRT18P13, GOLGA8J, ESAM, RORC, MYO15B, RIOX2, TMT1A, SDC2, RECQL5, TMEM50B, USP20, CTD-2182N23.1, FBF1, MATN2, NKX2-1, AC009237.17, AC009238.7, ELMO1, MTCH1,
RP4-816N1.8, MYO5C, ARVCF, RNF144B, CDON, TOM1L2, DCAF8, LGI3, LPCAT2, PFKFB2, ASAH1, CTNND1, PTPN21, CD24, OXCT2, MMP15, PARP8, DUOX1, LRIG1, LRRC75B, DDX17, IP6K3, APBB2, GLCCI1, POGZ,
C16orf89, ARHGEF17, ZMIZ1, CCDC187, LUC7L2, SCN4B, KLHL14, SALL1, IRS4, NTRK2, SPARCL1, CSGALNACT1, TRIM2, BNIP3P18, C2CD5, WASH5P, ARHGAP6, CABIN1, ZMAT1, ATP4B, ZSCAN18, HSD17B4, DOCK3, SLC25A42, SLC26A7,
CMAHP, NR3C2, LRIG3, PRKCQ, AHCYL2, AC009237.11, VEGFC, CREB3L2, ESRP2, RFTN1, FGFR2, RASSF4, PLPP3, CTBP2, CWH43, ADGRA3, CLN5, TPO, HECTD4, CDH16, ST3GAL1, STXBP5L, FZD1, MTARC1, KIF12,
GRHL2, SLC4A4, AIF1L, POLI, SYTL3, IER2, RAPGEF3, DOC2GP, PRKX, NPHP4, CCDC85A, SLC39A11, SACK1F, WWOX, BCAM, ECHDC2, RRBP1, HEG1, ARHGAP31, ID1, ZFP62, ESYT3, KDM4B, KATNIP, SASH1,
COL4A3, PDIA3, JMJD7-PLA2G4B, PLXNB1, RCBTB2, SH3BGRL2, RP11-486B10.4, KCTD10, PRAG1, TRIB1, PLA2R1, SMAD9, GALNT17, RALGPS1, CYBRD1, SUGP2, MROH1, KDM1B, CACNA1I, OLFML2A, CERS4, MINDY1, RALGAPA2, FHDC1, KIAA1671,
KLHL3, ACADL, RP11-403I13.10, OR2A13P, APMAP, ZMAT4, SLC4A5, MTERF4, PLXNA2, KDR, CA4, PATZ1, ST6GALNAC2, PARM1, AFF1, SORT1, BOC, PPP1R14C, GNA14, BMP8A, SPTLC3, HHEX, DIO2, MPPED2, ZFP36L2,
FMOD, SLC5A8, CYTH1, OCLN, ZNF767P, DRC11, EGR1, SLC25A27, GPX3, RAP1GAP, PDIK1L, HYOU1, SNX1, TSC2, RP11-73M18.11, PTPRM, CPQ, SORD, ALS2CL, ABAT, ANXA9, SEMA3D, SSR1P1, DIO1, AFAP1L2,
ENOSF1, OR6R1P, TMPRSS13, TRAK1, SORBS2, ISM1, DOCK1, GTF2I, TMTC2, SULT1C2, ARHGEF5, EDN3, GRID1, IPCEF1, CRY2, CDH5, RP11-220I1.4, PRTG, KY, ARHGEF4, AKAP1, HSP90B1, SYNE2, ACAD8, RAPH1,
PODXL, EPM2AIP1, CCDC9B, RP11-528A10.2, SLFN11, CNDP2, GSTM2, FMNL3, BMPR1A, FHIP1B, FSCN2, GRK1, GTF2IRD2B, PPIL2, CLUHP3, CDK5RAP3, CYTH3, CUBN, ATP5MC1P3, IRS1, RBPMS, PKMP3, CAMK1D, SLA, RCOR3
